Organism: Caenorhabditis elegans
Source: Alliance of Genome Resources disease annotations
Evidence codes: IEA electronic annotation

Associated genes (1):
- sul-2 (Sulfatase N-terminal domain-containing protein): implicated via orthology, IEA based on ARSL (Hsa)

Further genes annotated to more specific terms (8):
ads-1, acl-7, prx-5, hda-6, hsd-1, ZK84.2, Y38H6C.16, fard-1

Disease: chondrodysplasia punctata
A syndrome that is characterized by abnormal calcification of the epiphyses, causing stippling in radiography.
Identifier: DOID:2581
Synonyms: chondrodysplasia calcificans congenita; chondrodysplasia punctata congenita; chondrodysplasia punctata syndrome; chondrodystrophia calcificans congenita; dysplasia epiphysialis punctata; stippled epiphyses
Parent terms: is a monogenic disease; is a syndrome; is a osteochondrodysplasia
Child terms with annotated genes: X-linked chondrodysplasia punctata 1 (4); X-linked chondrodysplasia punctata 2 (1); rhizomelic chondrodysplasia punctata (4)
